GO term: cellular response to cold
Species: Canis lupus familiaris
Database: Gene Ontology annotations
Description: Any process that results in a change in state or activity of a cell (in terms of movement, secretion, enzyme production, gene expression, etc.) as a result of a cold stimulus, a temperature stimulus below the optimal temperature for that organism.
Identifier: GO:0070417
Synonyms: cellular response to cold stress
Parent terms: is a response to cold; is a cellular response to stress
Aspect: biological process
Evidence codes: IEA electronic annotation

Genes annotated directly: involved in, IEA (4):
- CIDEA (cell death inducing DFFA like effector a)
- EIF2AK3 (eukaryotic translation initiation factor 2 alpha kinase 3)
- SAXO1 (stabilizer of axonemal microtubules 1)
- SCN11A (sodium voltage-gated channel alpha subunit 11)
